Organism: Homo sapiens
Source: Enrichr library Rare Diseases AutoRIF Gene Lists
Set type: genes associated with a disease
Resource: https://amp.pharm.mssm.edu/geneshot/

Genes (13):
EMB TPM3 CASP3 C9 CD68 MYO1A MPO CA2 BCL2 NOX4 GSTP1 ADRB1 BAX

Set: Myofibrillar lysis
